Organism: Homo sapiens
Source: DisGeNET, all sources
Class: Sign or Symptom

Score below 0.1, mostly text-mined (8):
ARSD, NUBP1, TTN, TP63, APOM, ABCB10P1, COASY, COPD

Disease: Catch - Finding of sensory dimension of pain
UMLS: C0231617
